Organism: Macaca mulatta
Source: Gene Ontology annotations
Aspect: biological process
Evidence codes: IEA electronic annotation

Genes annotated directly (3):
- TSG101 (tumor susceptibility 101): involved in, IEA
- WWP2 (WW domain containing E3 ubiquitin protein ligase 2): involved in, IEA
- ARRDC1 (arrestin domain containing 1): involved in, IEA

Further genes annotated to more specific terms (8):
- ODAD4 (outer dynein arm docking complex subunit 4)
- DNAAF2 (dynein axonemal assembly factor 2)
- SPAG17 (sperm associated antigen 17)
- RFX3 (regulatory factor X3)
- DNAAF4 (dynein axonemal assembly factor 4)
- CCDC39 (coiled-coil domain 39 molecular ruler complex subunit)
- DNAAF11 (dynein axonemal assembly factor 11)
- ADCY10 (adenylate cyclase 10)

GO term: extracellular transport
The transport of substances that occurs outside cells.
Identifier: GO:0006858
Parent terms: is a transport
Child terms with annotated genes: epithelial cilium movement involved in extracellular fluid movement (8)
